Transcription factor: ELK4 (ETS transcription factor ELK4)
Species: Homo sapiens
Database: ChEA3, GTEx co-expression library
Content: the 300 genes whose expression follows the factor's most closely across GTEx samples

Co-expressed genes (300):
ZNF761, MALT1, DHX15, TPM3P9, ATAD2B, OTULIN, HOXB13, PPP4R3A, SLC45A3, ZNF121, FAM111A, PRRC2C, KLK2, FNBP4, NKX3-1, INO80D, G3BP1, BTAF1, LSM8, HNRNPD, DMXL1, PRP4K, EEF1G, PTBP1, SMAD5,
ZBTB1, RPS15A, SLC35F2, ZC3H11A, KLKP1, ZNF428, NOL8, CTDSPL2, PRPF40A, CREB3L4, KLK4, CCDC92, IKBKB, NIPBL, TRPM8, CNOT2, ANO7, XRN1, TUSC2, RPL12, PIN1, ARL3, MDM4, UHRF2, CCAR1,
VPS36, LINC01926, ZNF550, RPL29, DENND4C, RACK1, SCAF4, ANKHD1, SRSF4, ACP3, ZNF217, ATP6V1E1, MIDEAS, NCAPD3, SPDEF, SERP2, GET1, PRAF2, GRHL2, STEAP2, TIAL1, NTF4, PNMA1, RPL10A, RPL11,
BTG1, ABHD8, PCF11, NUFIP2, HABP4, SINHCAF, TBCB, CDIP1, ZCCHC8, PCYT1B, STOML1, NRSN2, RPLP1, ELF1, OGT, ZNF800, SLC30A7, ZNF813, ZNF700, RTL6, RPS3A, SEC24B, UBE2M, ERCC5, BARD1,
ZNF207, BEX3, ATP7A, TECPR2, RPL7, BRD3OS, TCEAL2, RPL30, LRIG2, WDR36, DCTN1, BCLAF1, C19orf48P, SP3, CDS2, SPICE1, PNMA8A, CDK5, KLK3, GNAO1, RPS13, RPS18, SERBP1, RIC1, MAP6,
MYSM1, TENT2, NOM1, ARID1B, SPRYD3, ROGDI, DDB2, PDS5A, RPS19, ASTN1, ZNF292, STK32C, DYNLL2, ITPK1, RPL8, NFAT5, ADAT2, GATA2, SLC30A4, FAM168A, VPS54, RNFT2, NDUFB8, ZNF613, WDR26,
TMEM168, RPS20, TCEAL5, MOCS2, REEP2, ATXN3, CAMTA1, RPL23, PHC3, CCDC106, PPP2R2B, FRS3, ITFG1, RPLP0, BEX4, RPS5, LOH12CR2, EID2, NEMP1, EPB41L1, GNAZ, TENT4A, CALM2, NCOA3, SLTM,
RPL27, RPL19, ZFP36L2, MEGF8, LRRC4B, NALCN, RPL18A, THYN1, BTF3, CCNT1, ABHD14A, UBL5, RABEP2, HOXA11-AS, DCLK2, CDK12, ATP6V1D, CHRNA2, B4GAT1, RPS2, KIFBP, COL7A1, NUP43, MPP2, TUT7,
PTAR1, PRIM2, CHD2, PCAT4, GSK3A, CDK2, MED29, PROSER1, SYT11, RPS14, ATP9A, SNPH, C18orf32, DNAL1, KMT2E, NYAP1, EXTL3, PIGL, BRSK1, FSD1, BMERB1, BEX2, RIMS4, RUNDC3A, CASZ1,
ZNF317, NCAM1, RPS12, MAGI1-IT1, COX10-DT, TDG, ARHGEF9, ZFP36L1, CLIP3, THADA, DNMBP, DDX39B, ATP6V1H, POLR3H, FDX2, MRE11, MOAP1, ACSL6, ZNF12, NPAT, WSB2, POU5F1B, SLC45A1, AGPAT1, CHST10,
LASP1NB, RPS6, RAD18, KIAA0319, RPL26, PRKACB, NUP160, STMN3, PTBP3, MORC3, ADAP1, USP11, PPP1R3F, NOP53, MKKS, SRRM1, ATXN7, RPS7, SERGEF, TRIT1, RPL14, ZNF654, UBXN4, PHYHIPL, WBP2,
MAF, SF3B3, HNRNPH1, MCM9, TTC1, EEF2K, ETS2, NCK1, DYNLRB1, NLGN3, GPR27, KIF1A, FAIM2, TRMT13, BEX1, SPHK2, ATP6V0E2, ARNT2, HDHD2, PIANP, RPL27A, TTLL1, RPL35, DUXAP8, PRPF39
